Regulation Of TP53 Activity Thru Phosphorylation R-HSA-6804756
Homo sapiens, Enrichr library Reactome 2022

Set type: genes taking part in a curated pathway
Resource: https://reactome.org/download-data

Genes (90):
- ARTN (artemin)
- ATM (ATM serine/threonine kinase)
- ATRIP (ATR interacting protein)
- AURKA (aurora kinase A)
- AURKB (aurora kinase B)
- BARD1 (BRCA1 associated RING domain 1)
- BLM (BLM RecQ like helicase)
- BRCA1 (BRCA1 DNA repair associated)
- BRIP1 (BRCA1 interacting DNA helicase 1)
- CCNA1 (cyclin A1)
- CCNA2 (cyclin A2)
- CDK2 (cyclin dependent kinase 2)
- CDK5 (cyclin dependent kinase 5)
- CDK5R1 (cyclin dependent kinase 5 regulatory subunit 1)
- CHEK1 (checkpoint kinase 1)
- CHEK2 (checkpoint kinase 2)
- CSNK2A2 (casein kinase 2 alpha 2)
- CSNK2B (casein kinase 2 beta)
- DNA2 (DNA replication helicase/nuclease 2)
- DYRK2 (dual specificity tyrosine phosphorylation regulated kinase 2)
- EXO1 (exonuclease 1)
- HIPK1 (homeodomain interacting protein kinase 1)
- HIPK2 (homeodomain interacting protein kinase 2)
- HUS1 (HUS1 checkpoint clamp component)
- KAT5 (lysine acetyltransferase 5)
- MAPK11 (mitogen-activated protein kinase 11)
- MAPK14 (mitogen-activated protein kinase 14)
- MAPKAPK5 (MAPK activated protein kinase 5)
- MDM2 (MDM2 proto-oncogene)
- MDM4 (MDM4 regulator of p53)
- MRE11 (MRE11 double strand break repair nuclease)
- NOC2L (NOC2 like nucleolar associated transcriptional repressor)
- NUAK1 (NUAK family kinase 1)
- PDZD2 (PDZ domain containing 2)
- PLK3 (polo like kinase 3)
- POLR1A (RNA polymerase I subunit A)
- POLR1B (RNA polymerase I subunit B)
- PRKAA1 (protein kinase AMP-activated catalytic subunit alpha 1)
- PRKAA2 (protein kinase AMP-activated catalytic subunit alpha 2)
- PRKAB1 (protein kinase AMP-activated non-catalytic subunit beta 1)
- PRKAB2 (protein kinase AMP-activated non-catalytic subunit beta 2)
- PRKAG1 (protein kinase AMP-activated non-catalytic subunit gamma 1)
- PRKAG2 (protein kinase AMP-activated non-catalytic subunit gamma 2)
- PRKAG3 (protein kinase AMP-activated non-catalytic subunit gamma 3)
- RAD17 (RAD17 checkpoint clamp loader component)
- RAD50 (RAD50 double strand break repair protein)
- RAD9A (RAD9 checkpoint clamp component A)
- RAD9B (RAD9 checkpoint clamp component B)
- RBBP8 (RB binding protein 8, endonuclease)
- RFC2 (replication factor C subunit 2)
- RFC3 (replication factor C subunit 3)
- RFC4 (replication factor C subunit 4)
- RFC5 (replication factor C subunit 5)
- RHNO1 (RAD9-HUS1-RAD1 interacting nuclear orphan 1)
- RMI1 (RecQ mediated genome instability 1)
- RMI2 (RecQ mediated genome instability 2)
- RPA3 (replication protein A3)
- RPS27A (ribosomal protein S27a)
- RRAD (RRAD, Ras related glycolysis inhibitor and calcium channel regulator)
- SERPINA2 (serpin family A member 2 (gene/pseudogene))
- SSRP1 (structure specific recognition protein 1)
- STK11 (serine/threonine kinase 11)
- SUPT16H (SPT16 homolog, facilitates chromatin remodeling subunit)
- TAF1 (TATA-box binding protein associated factor 1)
- TAF10 (TATA-box binding protein associated factor 10)
- TAF11 (TATA-box binding protein associated factor 11)
- TAF12 (TATA-box binding protein associated factor 12)
- TAF13 (TATA-box binding protein associated factor 13)
- TAF15 (TATA-box binding protein associated factor 15)
- TAF1L (TATA-box binding protein associated factor 1 like)
- TAF2 (TATA-box binding protein associated factor 2)
- TAF3 (TATA-box binding protein associated factor 3)
- TAF4 (TATA-box binding protein associated factor 4)
- TAF5 (TATA-box binding protein associated factor 5)
- TAF6 (TATA-box binding protein associated factor 6)
- TAF7 (TATA-box binding protein associated factor 7)
- TAF7L (TATA-box binding protein associated factor 7 like)
- TAF9 (TATA-box binding protein associated factor 9)
- TAF9B (TATA-box binding protein associated factor 9b)
- TBP (TATA-box binding protein)
- TOP3A (DNA topoisomerase III alpha)
- TOPBP1 (DNA topoisomerase II binding protein 1)
- TP53 (tumor protein p53)
- TP53INP1 (tumor protein p53 inducible nuclear protein 1)
- TP53RK (TP53 regulating kinase)
- TPX2 (TPX2 microtubule nucleation factor)
- UBA52 (ubiquitin A-52 residue ribosomal protein fusion product 1)
- UBB (ubiquitin B)
- UBC (ubiquitin C)
- WRN (WRN RecQ like helicase)
